Organism: Mus musculus
Source: miEAA, miRTarBase mature

microRNAs (12):
- mmu-miR-106a-5p
- mmu-miR-124-3p
- mmu-miR-141-3p
- mmu-miR-1936
- mmu-miR-19b-3p
- mmu-miR-200a-3p
- mmu-miR-20b-5p
- mmu-miR-219a-5p
- mmu-miR-291a-5p
- mmu-miR-291b-5p
- mmu-miR-683
- mmu-miR-92a-3p

microRNA set: Hipk3
